Organism: Saccharomyces cerevisiae
Source: YeastEnrichr library GO Cellular Component 2018
Set type: genes annotated to a Gene Ontology cellular component

Genes (30):
BRR2, DIB1, LIN1, LSM2, LSM3, LSM4, LSM5, LSM6, LSM7, LSM8, MAK31, PRP18, PRP3, PRP31, PRP38, PRP4, PRP6, PRP8, SMB1, SMD1, SMD2, SMD3, SME1, SMX2, SMX3,
SNU114, SNU13, SNU23, SNU66, SPP381

Gene set: U4/U6 x U5 tri-snRNP complex (GO:0046540)
